carbohydrate derivative biosynthetic process (GO:1901137)
Caenorhabditis elegans, WormEnrichr library GO Biological Process 2018

Set type: genes annotated to a Gene Ontology biological process

Genes (13):
- algn-11 (GDP-Man:Man(3)GlcNAc(2)-PP-Dol alpha-1,2-mannosyltransferase)
- algn-2 (Alpha-1,3/1,6-mannosyltransferase ALG2)
- algn-6 (putative dolichyl pyrophosphate Man9GlcNAc2 alpha-1,3-glucosyltransferase)
- algn-8 (Dolichyl pyrophosphate Glc1Man9GlcNAc2 alpha-1,3-glucosyltransferase)
- bus-8
- C55B6.1 (Carbohydrate kinase FGGY C-terminal domain-containing protein;Glycerol kinase)
- F19G12.2 (pseudo)
- F22F7.2 (Saccharopine dehydrogenase NADP binding domain-containing protein)
- F54H12.2 (uncharacterized protein)
- ldp-1 (Lipid droplet localized protein)
- R11F4.1 (putative glycerol kinase)
- rnr-1 (Ribonucleoside-diphosphate reductase large subunit)
- rnr-2 (Ribonucleoside-diphosphate reductase small chain)
